H3K27ac_H1 Derived Mesenchymal Stem Cells
Homo sapiens, Harmonizome dataset Roadmap Epigenomics Histone Modification Site Profiles

Set type: histone modification site profile
Association: gene-histone modification site profile associations by modification of histone near gene in cell or tissue
Measurement: histone DNA-binding by ChIP-seq

Genes (2162):
AAAS, AADAT, AAGAB, AARS1, AARSD1, AASDHPPT, AASS, ABCA15P, ABCA5, ABCB7, ABCC1, ABCC5, ABCD2, ABCD3, ABCE1, ABHD10, ABHD17B, ABHD18, ABI3, ABL1, ABL2, ABRAXAS1, ABT1, ACACA, ACAD11,
ACAD9, ACADM, ACBD3, ACBD5, ACBD6, ACCS, ACD, ACER3, ACMSD, ACO2, ACOT13, ACP6, ACSM3, ACTL6A, ACTR10, ACTR5, ACTR6, ACVR2A, ACYP2, ADAM15, ADAMTS6, ADAMTSL1, ADAT2, ADGRA3, ADGRF1,
ADGRL4, ADH6, ADI1, ADIPOR2, ADK, ADNP2, ADO, ADPRH, ADPRM, AEBP2, AFG1L, AFG3L1P, AFG3L2, AFTPH, AGBL3, AGBL5, AGER, AGGF1, AGL, AGTPBP1, AHCTF1, AHCYL2, AHI1, AHI1-DT, AHR,
AIDA, AIG1, AIP, AIRIM, AK9, AKAP10, AKAP13, AKAP5, AKAP9, AKIRIN1, AKIRIN2, ALDH3A2, ALDH4A1, ALDH6A1, ALDH7A1, ALG1, ALG10B, ALG2, ALG3, ALG8, ALKBH1, ALLC, ALS2, AMMECR1L, AMZ2,
AMZ2P1, ANAPC1, ANAPC10, ANAPC4, ANAPC7, ANKIB1, ANKMY2, ANKRA2, ANKRD10, ANKRD11, ANKRD13C, ANKRD13C-DT, ANKRD13D, ANKRD16, ANKRD17, ANKRD26, ANKRD28, ANKRD36, ANKRD36B, ANKRD42, ANKRD46, ANKRD49, ANKRD53, ANKZF1, ANP32A-IT1,
ANTXR1, ANXA1, ANXA7, AOPEP, AP1AR, AP1S2, AP3M1, AP3S1, AP4B1, AP5Z1, APAF1, APBA3, APC, APEX2, APH1B, API5, APIP, APLP2, APMAP, APOBEC3C, APOO, APPL1, APTX, ARAF, ARAP2,
ARAP3, AREL1, ARFGEF2, ARHGAP11A, ARHGAP12, ARHGAP18, ARHGAP19, ARHGAP19-SLIT1, ARHGAP23, ARHGAP5, ARHGAP5-AS1, ARHGEF28, ARHGEF37, ARID1B, ARID4A, ARIH1, ARIH2, ARIH2OS, ARK2N, ARL1, ARL14EP, ARL15, ARL2, ARL2-SNX15, ARL4A,
ARL6, ARL6IP6, ARMC1, ARMC10, ARMCX5-GPRASP2, ARMCX6, ARNT, ARPC1B, ARPP19, ARSL, ART3, ASAH2B, ASAP1, ASB6, ASB7, ASB8, ASB9, ASH2L, ASMT, ASXL2, ASXL3, ATAD1, ATAD2B, ATAD3A, ATF1,
ATF2, ATF5, ATF6, ATF6B, ATF7IP2, ATG10, ATG101, ATG12, ATG16L2, ATG2A, ATG2B, ATG3, ATG4B, ATG4C, ATG5, ATG7, ATG9A, ATOX1, ATP10D, ATP11C, ATP13A1, ATP13A2, ATP2A2, ATP5MC1, ATP5MC2,
ATP5MC3, ATP5PD, ATP6V0E1, ATP6V1A, ATP6V1C1, ATP6V1D, ATP6V1E1, ATP6V1H, ATP7A, ATP8B2, ATRN, ATRNL1, ATRX, ATXN10, ATXN3, ATXN7L1, AUNIP, AURKA, AVPI1, AXDND1, AZI2, B3GALT5-AS1, B3GAT3, B4GALT1, BACC1,
BACH1, BAD, BAG1, BAHCC1, BAP1, BASP1, BBS10, BBS12, BBS4, BBS7, BBS9, BCAM, BCAS3, BCCIP, BCKDHA, BCL2L13, BCL7B, BCL7C, BCLAF1, BDNF-AS, BDP1, BEND6, BET1, BICD2, BIN3,
BIRC2, BLM, BLOC1S2, BLOC1S5, BLOC1S5-TXNDC5, BMPR2, BMS1, BMS1P4, BNIP1, BOD1L1, BOLA1, BPNT2, BRAF, BRCA1, BRCA2, BRD1, BRD10, BRD8, BRI3BP, BRIX1, BROX, BRPF1, BTAF1, BTBD1, BTBD10,
BTBD8, BTBD9, BTF3, BTN3A3, BUD13, BZW2, C11orf24, C11orf65, C11orf71, C12orf43, C12orf60, C16orf46, C16orf95, C17orf58, C17orf75, C18ORF21, C18orf63, C19orf12, C19orf53, C1D, C1GALT1C1, C1orf122, C1orf174, C1orf52, C1orf53,
C1orf74, C1QBP, C1RL, C20orf141, C21orf91, C2CD5, C2orf15, C2orf42, C2orf76, C3AR1, C3orf38, C4orf51, C5orf22, C6orf52, C7orf25, C8orf34, C9orf40, C9orf43, C9orf78, C9orf85, CA13, CAAP1, CAB39L, CACNA2D1, CADPS2,
CAGE1, CALCRL, CALU, CAMK1D, CAMKMT, CAMLG, CAMSAP1, CAMSAP2, CAMTA1, CANX, CAP2, CAPN7, CAPNS1, CAPRIN2, CARD8, CARD8-AS1, CARF, CARNMT1, CARS1, CASC2, CASK, CASP2, CASP8AP2, CATSPER2P1, CBLL1,
CBR4, CBX3P2, CBX4, CBX8, CBY1, CC2D2A, CC2D2B, CCAR1, CCDC134, CCDC14, CCDC15, CCDC169, CCDC169-SOHLH2, CCDC171, CCDC180, CCDC191, CCDC22, CCDC28A, CCDC32, CCDC34, CCDC43, CCDC51, CCDC59, CCDC6, CCDC66,
CCDC7, CCDC77, CCDC83, CCDC88A, CCDC92, CCNC, CCNG2, CCNK, CCNYL1, CCPG1, CCT2, CCT4, CCT6B, CCT8, CD109, CD164, CD200, CD2BP2, CD300LG, CD46, CD55, CDADC1, CDAN1, CDC14A, CDC25A,
CDC25B, CDC27, CDC37, CDC40, CDC42BPA, CDC42BPB, CDC42EP5, CDC42SE1, CDC42SE2, CDC7, CDC73, CDH16, CDK11A, CDK11B, CDK13, CDK19, CDK8, CDNF, CECR3, CENPBD1P, CENPC, CENPH, CENPK, CENPL, CENPN,
CENPO, CENPP, CEP112, CEP120, CEP135, CEP162, CEP164, CEP192, CEP290, CEP295, CEP41, CEP44, CEP57, CEP57L1, CEP76, CEP78, CEP83, CEP97, CEPT1, CERT1, CETN3, CFAP206, CFAP298, CFAP36, CFAP410,
CFAP52, CFAP61, CFH, CFL1P1, CFLAR-AS1, CGGBP1, CHAC2, CHAMP1, CHCHD2, CHCHD3, CHFR, CHI3L2, CHIC1, CHM, CHMP1B, CHMP2B, CHORDC1, CHPF, CHRAC1, CHST10, CHST14, CHST7, CHSY1, CHURC1, CHURC1-FNTB,
CIB1, CIMAP3, CIMIP6, CINP, CIP2A, CIPC, CIRSR, CISD1, CISD2, CISH, CIZ1, CKAP4, CLASP1, CLCC1, CLCN4, CLCN5, CLDN15, CLIP1, CLK4, CLMP, CLN3, CLNS1A, CLP1, CLPTM1, CLPX,
CLU, CLUH, CMBL, CMPK1, CMSS1, CMTM6, CMTM7, CMTR2, CMYA5, CNEP1R1, CNNM2, CNOT1, CNOT2, CNOT4, CNOT6L, CNOT7, CNPY4, COA1, COBLL1, COG2, COG3, COG4, COG5, COL12A1, COL5A2,
COMMD2, COMMD3, COMMD3-BMI1, COMMD4, COPB1, COPE, COPS2, COPS3, COPS4, COPS7A, COPS8, COPZ1, COQ2, COQ3, COQ5, COQ7, COQ8B, COX10, COX16, COX18, COX4I1, COX5A, COX5B, COX6A1, COX7A2,
COX7C, COXFA4, CPAP, CPE, CPLANE1, CPNE8, CPOX, CPQ, CPSF6, CRACR2A, CRADD, CREB1, CREB3L1, CRELD1, CREM, CRIPT, CRISPLD1, CRKL, CRLF3, CROT, CRPPA, CRY1, CSAD, CSNK1G1, CSNK1G2,
CSNK1G3, CST3, CSTF1, CSTF2T, CSTPP1, CTAGE1, CTC1, CTCF, CTDNEP1, CTDSP2, CTDSPL, CTDSPL2, CTH, CTIF, CTNNBIP1, CTNS, CTR9, CTSC, CTSL, CTSZ, CTTNBP2, CTU1, CUL2, CUL7, CWC15,
CWC22, CWC25, CWF19L1, CWF19L2, CXADR, CXCL2, CXCL3, CXCL8, CXorf58, CYB561D1, CYB5B, CYB5D2, CYBA, CYBC1, CYBRD1, CYFIP1, CYP3A5, CYP4V2, CYP51A1, CYRIB, CYSTM1, CYTH1, CYTOR, CZIB, D2HGDH,
DAAM1, DAAM2, DAP3, DARS1, DARS2, DBF4, DBF4B, DBI, DBNL, DBR1, DBT, DCAF10, DCAF11, DCAF8, DCK, DCLRE1B, DCP1A, DCP1B, DCTN1, DCTN5, DCTN6, DCUN1D4, DDHD1, DDHD2, DDR2,
DDX1, DDX18, DDX20, DDX23, DDX3X, DDX42, DDX46, DDX49, DDX50, DDX54, DDX56, DDX59, DDX6, DDX60, DECR1, DEDD, DEGS1, DELE1, DENND1A, DENND1B, DENND4A, DENND6A, DEPDC1B, DERL1, DERL2,
DESI1, DET1, DGCR2, DGLUCY, DHDDS, DHFR, DHFR2, DHRS11, DHRS3, DHRS4, DHRS7, DHX29, DHX30, DHX34, DHX35, DHX36, DHX57, DHX8, DIMT1, DIPK1A, DIS3, DIS3L2, DKC1, DKK2, DLC1,
DLG1, DMAC2, DMAC2L, DMTF1, DNA2, DNAAF2, DNAAF4-CCPG1, DNAH7, DNAI7, DNAJA3, DNAJB6, DNAJB9, DNAJC10, DNAJC13, DNAJC14, DNAJC17, DNAJC19, DNAJC2, DNAJC25, DNAJC25-GNG10, DNAJC27, DNAJC27-AS1, DNAJC28, DNAJC3, DNAL1,
DNM1L, DNPEP, DNTTIP2, DOLK, DOLPP1, DONSON, DORIP1, DPAGT1, DPH5, DPH6, DPM1, DPP8, DPPA4, DPY19L2, DPY19L4, DPY30, DPYD, DPYSL3, DRAM2, DRG1, DROSHA, DSCC1, DSN1, DSTYK, DTNA,
DTWD2, DTX3, DUS2, DUSP1, DUSP12, DUSP16, DUSP3, DUT, DYNC2LI1, DYRK1A, DYRK2, DYRK3, DZIP1L, DZIP3, E2F5, E2F6, EAF1, EAF2, EBAG9, EBI3, EBP, ECD, ECE2, ECI2, ECM1,
EDEM3, EDN2, EDRF1, EED, EEF1AKMT1, EEF1AKMT2, EEF1AKMT3, EEFSEC, EEIG1, EFCAB10, EFCAB11, EFCAB7, EFNA5, EIF1AY, EIF1B, EIF2A, EIF2AK1, EIF2AK2, EIF2B1, EIF2B2, EIF2S3, EIF3A, EIF3J, EIF3L, EIF4B,
EIF4EBP3, ELAC2, ELF1, ELFN2, ELK1, ELMOD2, ELMOD3, ELP2, ELP3, ELP5, EMC1, EMC2, EMC3, EMC4, EMC7, EMC8, EMC9, EMD, EML4, EMP1, EMP3, EMSY, ENDOV, ENO4, ENSA,
EOGT, EP400, EPB41L2, EPC1, EPC2, EPM2A, EPM2AIP1, EPRS1, ERAL1, ERAP2, ERBB2, ERCC1, ERCC3, ERCC4, ERCC6L2, ERCC6L2-AS1, ERCC8, ERG28, ERGIC2, ERGIC3, ERICH6, ERLIN1, ERMARD, ERN1, ERO1A,
ERP29, ERP44, ERV3-1, ESF1, ESR2, ESRRA, ETFA, ETFRF1, ETNK1, ETV3, EVC, EWSR1, EXO5, EXOC8, EXOG, EXOSC10, EXOSC3, EXOSC4, EXOSC7, EXOSC9, EXTL2, EYA1, FAAP20, FAF2, FAH,
FAHD2A, FAM114A2, FAM117B, FAM133B, FAM13B, FAM149A, FAM149B1, FAM151B, FAM156A, FAM161B, FAM168A, FAM168B, FAM171A1, FAM174A, FAM229B, FAM3C, FAM76A, FAM76B, FAM86EP, FAM86FP, FAM86HP, FAM91A1, FANCC, FANCG, FANCL,
FAP, FAR1, FARP1, FARS2, FARSB, FASTKD2, FAXDC2, FBN2, FBXL13, FBXL17, FBXL3, FBXL6, FBXO11, FBXO30, FBXO45, FBXO7, FBXW11, FBXW2, FBXW4, FCF1, FDPS, FDX2, FDXACB1, FDXR, FEM1C,
FER, FEZ2, FGD6, FGFR1OP2, FGL2, FHIP1A, FHIP1B, FHL2, FIG4, FIGNL1, FKBP15, FKBP8, FKBP9, FLJ13224, FLJ37035, FLJ42393, FLVCR1, FLVCR1-DT, FLVCR2, FLYWCH2, FMC1, FMN2, FNBP1, FNBP1L, FNBP4,
FNDC3A, FNIP1, FNIP2, FNTA, FOXJ3, FOXN3, FOXP4, FPGT, FPGT-TNNI3K, FRA10AC1, FRAS1, FRAT1, FRRS1, FRYL, FSAF1, FSBP, FSD1L, FUBP3, FUCA2, FUNDC2, FUT4, FXR1, G3BP1, G3BP2, G6PD,
GAB1, GABPB1, GALC, GALK2, GALNS, GALNT5, GAN, GAPDH, GAPVD1, GAR1, GAREM1, GART, GAS2L3, GATAD1, GBP1, GBP2, GBP3, GCA, GCC1, GCC2, GCFC2, GCNT2, GCNT3, GDAP2, GDI2,
GDPGP1, GEMIN6, GEMIN8, GEMIN8P4, GFM1, GFM2, GGA1, GGA3, GGCX, GGH, GGPS1, GGT5, GHITM, GIGYF2, GIN1, GINM1, GINS1, GLA, GLG1, GLIPR1L1, GLMN, GLOD4, GLT8D1, GLUL, GMCL1,
GMEB1, GMFB, GMPS, GNAQ, GNE, GNG12, GNL2, GNL3L, GOLGA1, GOLGA2, GOLGA5, GOLGB1, GOLM2, GOLT1B, GON7, GOPC, GORAB, GOSR1, GOSR2, GPATCH11, GPATCH2, GPATCH2L, GPATCH4, GPBP1, GPN3,
GPR137B, GPR155, GPR157, GPR176, GPR19, GPR39, GPRC5C, GPSM1, GPT2, GPX8, GRB2, GRB7, GRIPAP1, GRPEL1, GRSF1, GRWD1, GSDMC, GSPT2, GSTA4, GSTCD, GSTP1, GTF2A1, GTF2A2, GTF2E1, GTF2E2,
GTF2F1, GTF2H2C, GTF2H2C_2, GTF2H3, GTF3A, GTF3C5, GTF3C6, GTPBP4, GTPBP8, GUCY1A1, GUF1, GXYLT1, H2AC11, H2AC15, H2AC20, H2AC8, H2AZ2, H2BC11, H2BC12, H2BC15, H2BC18, H2BC21, H2BC5, H2BC6, H2BC8,
H2BC9, H3-3A, H3C6, H3P6, H4C11, H4C3, H4C8, HABP2, HACD1, HADHA, HADHB, HAPSTR1, HAT1, HAUS2, HAUS4, HAUS6, HAUS7, HAVCR1, HBP1, HBS1L, HCFC2, HCG11, HCG18, HCG25, HDAC1,
HDAC6, HDAC8, HDDC2, HDHD2, HDHD5-AS1, HDIP1, HDX, HEATR1, HEATR5A, HEATR5B, HEBP1, HECTD1, HECTD3, HERC4, HERC6, HERPUD1, HERPUD2, HEXA, HEXA-AS1, HEXIM1, HGSNAT, HHIP, HIGD1A, HIGD2B, HIKESHI,
HINFP, HIPK1, HIVEP3, HLA-E, HLCS, HLTF, HMBOX1, HMCES, HMCN1, HMGCL, HMGCR, HMGCS1, HMGN1, HMGN5, HMGXB3, HMGXB4, HNMT, HNRNPA0, HNRNPA1L2, HNRNPA3, HNRNPD, HNRNPH2, HNRNPH3, HNRNPLL, HNRNPM,
HOMER1, HOMER3, HOMEZ, HP1BP3, HPF1, HPS3, HPS4, HPS5, HSD11B1L, HSD17B11, HSD17B12, HSD17B14, HSDL2, HSF2, HSF2BP, HSPA13, HSPA14, HSPA5, HSPB8, HSPBP1, HTATSF1, HTRA2, HUS1, HVCN1, HYAL3,
HYCC2, ID3, IDE, IDH3B, IDH3G, IFI16, IFI27L2, IFI44L, IFI6, IFIT1, IFNAR1, IFNGR1, IFNGR2, IFRD1, IFT22, IFT38, IFT52, IFT57, IFT74, IFT81, IFT88, IGBP1, IGF1R, IGFBP5, IKZF2,
IKZF4, IL15, IL17RC, IL1RAP, IL20RB, IL6ST, ILF2, IMPA2, IMPACT, INAFM1, INCENP, ING2, ING3, ING4, INKA2, INMT, INMT-MINDY4, INO80, INO80C, INPP4A, INSIG1, INTS13, INTS4, INTS5, INTS8,
INTS9, INVS, IP6K1, IPMK, IPO13, IPO4, IPO9, IPPK, IQCB1, IQCH, IQGAP1, IREB2, IRF2, IRX6, ISG15, IST1, ITGA1, ITGA10, ITGA2, ITGAV, ITGB2, ITGB3BP, ITGBL1, ITM2A, ITM2B,
ITPA, ITPK1, ITPKC, ITPR1, ITPRIP, IVD, IWS1, JAK1, JCAD, JMJD1C, JPH2, JPX, JRKL, JTB, KARS1, KAT2B, KAT7, KATNA1, KATNAL1, KATNBL1, KAZALD1, KBTBD2, KBTBD7, KCNJ8, KCNQ1OT1,
KCP, KCTD11, KCTD12, KCTD13, KCTD16, KCTD2, KCTD20, KCTD3, KCTD4, KCTD5, KCTD9, KDM4A, KDM4D, KDM5A, KDM5D, KDM6A, KDM6B, KDM7A, KDM8, KGD4, KHDC1, KHDRBS1, KHSRP, KIAA0513, KIAA0586,
KIAA0753, KIAA0825, KIAA1958, KICS2, KIF13A, KIF16B, KIF18A, KIF1B, KIF20A, KIF20B, KIF21A, KIF22, KIF24, KIF27, KIF9, KIRREL3, KISS1, KLC1, KLC2, KLF5, KLHDC1, KLHDC10, KLHDC4, KLHDC7A, KLHL12,
KLHL14, KLHL18, KLHL22, KLHL27, KLHL28, KLHL4, KLKB1, KLRC1, KMT2C, KNL1, KPNA2, KPNA5, KPNB1, KPTN, KRCC1, KRI1, KRIT1, KRTCAP2, KTN1, KYAT3, L2HGDH, L3MBTL2, L3MBTL3, LAMB2, LAMTOR2,
LAMTOR3, LAMTOR5, LANCL2, LAP3, LARP1B, LARS1, LARS2, LAS1L, LATS2, LBX2, LCMT2, LCOR, LCORL, LCTL, LDAH, LEKR1, LETMD1, LGALSL, LIAS, LIAT1, LIG1, LIMA1, LIN28B, LIN52, LIN7A,
LIN7C, LINC00102, LINC00114, LINC00235, LINC00265, LINC00324, LINC00526, LINC00597, LINC01465, LINC01559, LINC02872, LINC02875, LINC02901, LINC02913, LINC03042, LINS1, LIPG, LIPT1, LLGL1, LLPH, LMAN2, LMBRD1, LMF2, LMO7, LMOD1,
LNP1, LNPEP, LNPK, LNX2, LOC100126784, LOC100128398, LOC100128531, LOC100129316, LOC100130093, LOC100130987, LOC100131564, LOC100132891, LOC100270746, LOC100272217, LOC100288842, LOC100288846, LOC100288974, LOC100289230, LOC100289511, LOC100294362, LOC100379224, LOC100499484, LOC100506023, LOC100506178, LOC100506472,
LOC100506844, LOC100506895, LOC100507194, LOC100507217, LOC100507250, LOC100507462, LOC100507501, LOC100507564, LOC100652768, LOC145783, LOC152225, LOC153684, LOC284023, LOC284865, LOC286189, LOC339529, LOC389247, LOC391322, LOC399715, LOC440600, LOC645513, LOC647323, LOC648987, LOC728752, LOC730668,
LOXL4, LPAR1, LPCAT3, LPCAT4, LRFN5, LRIF1, LRIG2, LRP10, LRP12, LRP6, LRPPRC, LRR1, LRRC1, LRRC23, LRRC40, LRRC57, LRRC58, LRRIQ3, LSM14A, LSM14B, LSM3, LSS, LTA4H, LTBP3, LTV1,
LUM, LUZP1, LY6K, LYN, LYPD1, LYPLAL1, LYRM4, LYSMD1, LYSMD3, LZIC, M6PR, MAB21L2, MAD2L1, MAGI2, MAGOHB, MAIP1, MAK16, MALAT1, MALSU1, MAN1A2, MANEA, MAP1LC3B2, MAP1LC3C, MAP2K7, MAP3K13,
MAP3K4, MAP3K7, MAP3K7CL, MAP9, MAPDA, MAPK1, MAPK13, MAPK14, MAPK1IP1L, MAPK7, MAPKAPK3, MAPKAPK5, MARCHF3, MARCHF6, MARCHF7, MARCKS, MAST2, MASTL, MATCAP1, MAVS, MAX, MBD5, MBD6, MBIP, MBLAC1,
MBOAT1, MBTPS1, MCCC1, MCCC2, MCEE, MCFD2, MCM3AP-AS1, MCM4, MCM5, MCM8, MCMBP, MCMDC2, MCRS1, MCUR1, MDH1B, MDM4, ME2, MEAF6, MED11, MED12, MED13L, MED14, MED16, MED17, MED18,
MED19, MED23, MED29, MED30, MED7, MEIS1, MEMO1, MERTK, MESD, MET, METAP1D, METAP2, METTL1, METTL14, METTL15, METTL16, METTL18, METTL21A, METTL25, METTL2A, METTL2B, METTL3, METTL4, METTL6, METTL9,
MEX3A, MFAP1, MFAP3, MFAP3L, MFN1, MFSD1, MGST2, MIB1, MIB2, MICOS10, MICOS10-NBL1, MICU1, MICU2, MIEF1, MIEF2, MIER1, MIMS1, MIMS2, MINDY3, MINPP1, MIOS, MIPEP, MIPOL1, MIR1181, MIR1281,
MIR1538, MIR1908, MIR190A, MIR1915, MIR21, MIR30C2, MIR3125, MIR3142, MIR3184, MIR3198-2, MIR31HG, MIR324, MIR3529, MIR3650, MIR3661, MIR3678, MIR3926-1, MIR3926-2, MIR423, MIR4426, MIR4434, MIR4442, MIR4469, MIR4515, MIR4519,
MIR4649, MIR4658, MIR4665, MIR4669, MIR4707, MIR4727, MIR4738, MIR4740, MIR4741, MIR4759, MIR4762, MIR4784, MIR484, MIR548AD, MIR589, MIR591, MIR629, MIR641, MIR762, MIR933, MIR942, MIRLET7I, MITF, MKRN2, MLEC,
MLH1, MLH3, MLLT11, MLLT3, MLST8, MMGT1, MMP16, MMS22L, MOAP1, MOB1A, MOCS3, MON1B, MORN2, MOSPD1, MOSPD3, MPC1, MPC2, MPHOSPH10, MPHOSPH8, MPP1, MPST, MPV17, MPV17L2, MPZ, MPZL1,
MRE11, MRFAP1L1, MRI1, MRPL1, MRPL11, MRPL13, MRPL15, MRPL16, MRPL19, MRPL3, MRPL32, MRPL35, MRPL42, MRPL44, MRPL47, MRPL50, MRPL58, MRPL9, MRPS12, MRPS14, MRPS15, MRPS18A, MRPS21, MRPS22, MRPS27,
MRPS31, MRPS35, MRPS5, MRPS7, MRPS9, MRRF, MRTO4, MSANTD2, MSANTD4, MSH2, MSL1, MSRB3, MST1L, MSTO1, MTA3, MTAP, MTBP, MTERF2, MTERF3, MTERF4, MTFR1L, MTG2, MTHFD2L, MTHFS, MTIF2,
MTIF3, MTMR2, MTMR9, MTO1, MTPAP, MTR, MTRES1, MTRF1, MTRF1L, MTX1, MTX2, MTX3, MUTYH, MVB12A, MX1, MYBBP1A, MYBPC2, MYD88, MYH10, MYO19, MYO3B, MYO9A, N4BP2L2, NAA15, NAA25,
NAA38, NAA40, NAA60, NAA80, NAALAD2, NADK2, NAF1, NALF1, NAMPT, NAP1L3, NAPG, NARF, NARS1, NARS2, NASP, NBEAL1, NBR2, NCAPD2, NCAPD3, NCAPH2, NCBP1, NCK1, NCKIPSD, NCOA3, NCOA7,
NCOR1, NCSTN, NDC80, NDE1, NDEL1, NDRG1, NDST4, NDUFA1, NDUFA11, NDUFA12, NDUFA13, NDUFA5, NDUFA9, NDUFAF2, NDUFAF4, NDUFAF5, NDUFAF6, NDUFB3, NDUFB4, NDUFB5, NDUFB6, NDUFB8, NDUFB9, NDUFS5, NDUFS7,
NEDD1, NEDD4, NELFA, NEMF, NEO1, NEU3, NEURL4, NFAT5, NFATC3, NFKB1, NFKB2, NFKBIB, NFKBID, NFKBIZ, NFRKB, NFYA, NFYC, NGDN, NHEJ1, NHSL3, NICN1, NIF3L1, NIN, NIPA1, NIPA2,
NIPAL2, NIPBL, NIPSNAP1, NIPSNAP2, NIPSNAP3A, NIT2, NKAP, NKAPD1, NKAPP1, NLN, NLRP14, NMD3, NME1, NME6, NME7, NMNAT1, NMRAL2P, NMRK1, NNT, NOD1, NOL12, NOL3, NOL8, NOP10, NOP14-AS1,
NOP58, NOVA1, NPM1, NPM3, NPY5R, NQO1, NR2C1, NR2C2, NR6A1, NRAD1, NRDE2, NRF1, NRK, NSA2, NSD1, NSL1, NSMAF, NSRP1, NSUN2, NSUN3, NT5C2, NT5C3A, NT5DC1, NT5DC3, NTHL1,
NTNG1, NUCB1, NUDC, NUDCD1, NUDT12, NUDT2, NUDT21, NUDT9, NUF2, NUMBL, NUP107, NUP133, NUP155, NUP160, NUP188, NUP205, NUP42, NUP43, NUP58, NUSAP1, NVL, NXF1, OAS3, OCA2, OCIAD1,
ODAPH, ODF2L, OGFOD1, OGT, OIP5, OLA1, OMA1, OPA3, OPHN1, OR2F2, ORC3, ORC5, ORC6, ORMDL1, OSBPL10, OSBPL6, OSBPL8, OSER1, OSGEPL1, OTUD1, OTUD4, OTUD5, OTUD6B, OTUD7B, OTULIN,
OXA1L, P2RX6, P3H2, PA2G4P4, PABIR1, PABIR3, PAF1, PAFAH1B1, PAFAH1B3, PAICS, PAIP2, PAK1IP1, PAK2, PALB2, PALMD, PALS1, PALS2, PAN2, PAN3, PAN3-AS1, PANK3, PAPOLG, PAPSS2, PARD6A, PARK7,
PARL, PARP10, PARP4, PARP9, PARPBP, PARVA, PATL1, PAXBP1, PAXBP1-AS1, PBDC1, PBX1, PCBD2, PCBP1, PCCB, PCDH18, PCDH9, PCDHA12, PCDHA4, PCDHB2, PCGF6, PCK2, PCLO, PCM1, PCMTD1, PCNP,
PCNT, PCSK5, PCTP, PDCD10, PDCD2, PDCD4, PDCD6IP, PDCL3, PDE12, PDE1A, PDE3A, PDE5A, PDE6D, PDE7A, PDE7B, PDGFD, PDHX, PDIA3, PDIA4, PDSS1, PDSS2, PEAK1, PEF1, PELI2, PES1,
PEX1, PEX13, PEX16, PEX19, PEX3, PEX5, PFDN4, PFKM, PFN4, PGAM1, PGAP1, PGAP2, PGAP3, PGBD2, PGBD4, PGGT1B, PGK1, PGM1, PGM2, PGM2L1, PHC1, PHC3, PHF10, PHF14, PHF5A,
PHF6, PHF8, PHIP, PHKA1, PHKA2, PHTF1, PHTF2, PI4KA, PIAS1, PIAS3, PIBF1, PICK1, PIF1, PIGF, PIGH, PIGN, PIGP, PIGT, PIGU, PIGW, PIGX, PIGY, PIH1D1, PIH1D2, PIK3C3,
PIK3CA, PIK3R1, PIK3R3, PIKFYVE, PILRB, PIM2, PIN4, PINK1, PIP4K2A, PIP4K2B, PIP5KL1, PISD, PITPNB, PITPNC1, PITRM1, POGLUT3, PRDM10-DT, PRECSIT, PRORP, PRXL2A, PRXL2C, RAMAC, RBIS, RELCH, RETREG3,
REX1BD, RIDA, RIMOC1, RIPOR1, RMP64, RTL8A, RTL8C, SAMTOR, SELENOI, SGF29, SHLD1, SHTN1, SIRAL1, SLC33A2, SLC60A2, SLC71A1, SLF1, SLF2, SLIRP-OT1, SMIM26, SNU13, SPINDOC, TASOR, TENT2, TMEM267,
TMT1A, TOGARAM1, TOP6BL, TRMO, USF3, UTP25, VCF2, VIRMA, VMA22, VPS35L, YJU2, ZNF875
